Organism: Homo sapiens
Source: DisGeNET, curated associations
Class: Finding

Associated genes (12):
- CHRNA4 (cholinergic receptor nicotinic alpha 4 subunit): score 0.50; CTD, GENOMICS_ENGLAND; 1 papers
- SLC6A3 (solute carrier family 6 member 3): score 0.50; CTD, GENOMICS_ENGLAND; 2 papers
- BDNF (brain derived neurotrophic factor): score 0.30; CTD; 1 papers
- CHRNA3 (cholinergic receptor nicotinic alpha 3 subunit): score 0.30; CTD; 2 papers
- CHRNA5 (cholinergic receptor nicotinic alpha 5 subunit): score 0.30; CTD; 1 papers
- CHRNB3 (cholinergic receptor nicotinic beta 3 subunit): score 0.30; CTD; 1 papers
- CYP2A6 (cytochrome P450 family 2 subfamily A member 6): score 0.30; CTD; 2 papers
- CYP2B6 (cytochrome P450 family 2 subfamily B member 6): score 0.30; CTD; 1 papers
- HINT1 (histidine triad nucleotide binding protein 1): score 0.30; CTD; 1 papers
- CHRNA6 (cholinergic receptor nicotinic alpha 6 subunit): score 0.30; CTD; 1 papers
- GABBR2 (gamma-aminobutyric acid type B receptor subunit 2): score 0.30; CTD; 0 papers
- EGLN2 (egl-9 family hypoxia inducible factor 2): score 0.30; CTD; 1 papers

Disease: TOBACCO ADDICTION, SUSCEPTIBILITY TO (finding)
UMLS: C1861063
